GO term: amidophosphoribosyltransferase activity
Species: Schizosaccharomyces pombe
Database: Gene Ontology annotations
Description: Catalysis of the reaction: 5-phospho-beta-D-ribosylamine + L-glutamate + diphosphate = 5-phospho-alpha-D-ribose 1-diphosphate + L-glutamine + H2O.
Identifier: GO:0004044
Parent terms: is a pentosyltransferase activity
Aspect: molecular function
Evidence codes: IBA biological aspect of ancestor; IDA direct assay; IEA electronic annotation

Genes annotated directly (1):
- ade4 (amidophosphoribosyltransferase Ade4): enables, IDA PMID:4371850; IEA; IBA
